# Osmoprotectant iModulon

Organism: Escherichia coli K-12 MG1655
Source: iModulonDB, dataset precise1k
Method: independent component analysis of an RNA expression compendium
Expression variance explained: 0.42%

Member genes:
- proV (b2677): glycine betaine ABC transporter ATP binding subunit ProV [Inorganic ion transport and metabolism]
- proW (b2678): glycine betaine ABC transporter membrane subunit ProW [Inorganic ion transport and metabolism]
- proX (b2679): glycine betaine ABC transporter periplasmic binding protein ProX [Amino acid transport and metabolism]
- ygaY (b2681): putative transporter YgaY, N-terminal fragment [Amino acid transport and metabolism]

Regulator: RpoS and ppGpp and IHF and H-NS
Function: Transport of osmoprotectant glycine betaine
Category: Uncharacterized
Overlap with the known regulon: precision 75%, recall 38%
